GO term: cell proliferation in forebrain
Species: Homo sapiens
Database: Gene Ontology annotations
Description: The creation of greater cell numbers in the forebrain due to cell division of progenitor cells.
Identifier: GO:0021846
Parent terms: is a neural precursor cell proliferation; part of forebrain development
Child terms with annotated genes: neuroblast division in subventricular zone (3); forebrain ventricular zone progenitor cell division (3); interkinetic nuclear migration (3)
Aspect: biological process
Evidence codes: IDA direct assay; IEA electronic annotation; ISS sequence or structural similarity

Genes annotated directly (7):
- SIX3 (SIX homeobox 3): involved in, ISS; IEA
- DIXDC1 (DIX domain containing 1): involved in, IEA
- WNT7A (Wnt family member 7A): involved in, IDA PMID:12843296
- WNT3A (Wnt family member 3A): involved in, ISS; IEA
- DISC1 (DISC1 scaffold protein): involved in, IEA
- KIF14 (kinesin family member 14): involved in, ISS; IEA
- NFIB (nuclear factor I B): involved in, IEA

Further genes annotated to more specific terms (8):
PCM1, AKNA, NUMB, FGFR2, DCT, DOCK7, HOOK3, NUMBL
